Relations of Homo sapiens NFE2L2 in curated interaction databases, through Pathway Commons

NFE2L2 interacts with ACTB (BioGRID) [PMID 32416241]; AHR (BioGRID) [PMID 20395535]; AKT1 (BioGRID) [PMID 24704364]; ANXA6 (IntAct) [PMID 34591642]; APEX1 (IntAct/BioGRID) [PMID 32911434]; ARFIP2 (IntAct/BioGRID) [PMID 32911434]; ARPC2 (IntAct/BioGRID) [PMID 32911434]; ASTN1 (IntAct) [PMID 31169361]; ATF3 (IntAct/BioGRID) [PMID 32911434]; ATF4 (IntAct/BioGRID/HPRD) [PMID 11274184, 23661758, 26700459, 32911434]; ATIC (IntAct) [PMID 34591642]; ATM (IntAct/BioGRID) [PMID 32911434]; ATRAID (IntAct/BioGRID) [PMID 29792731]; BACH1 (BioGRID) [PMID 15734732]; BMI1 (IntAct/BioGRID) [PMID 34316702]; BPTF (BioGRID) [PMID 15379550]; BRCA1 (BioGRID) [PMID 23857982]; BRPF1 (IntAct/BioGRID) [PMID 32911434]; BRPF3 (IntAct/BioGRID) [PMID 32911434]; BTRC (IntAct/BioGRID) [PMID 25900982, 26091241, 31220549, 32911434, 34421346, 34758851 and 2 more]; CASP1 (BioGRID/HPRD) [PMID 10510468, 28247911]; CASP3 (HPRD) [PMID 10510468]; CASP7 (IntAct/BioGRID) [PMID 32911434]; CD55 (IntAct) [PMID 34591642]; CDH1 (BioGRID) [PMID 22302998].
NFE2L2 interacts with CDKN1A (BioGRID) [PMID 19560419]; CEBPG (IntAct/BioGRID) [PMID 32911434]; CERS2 (IntAct/BioGRID) [PMID 32911434]; CFAP299 (IntAct/BioGRID) [PMID 32911434]; CFL2 (IntAct) [PMID 34591642]; CHD6 (HPRD) [PMID 16314513]; CLIC6 (IntAct) [PMID 35914814]; COPS7A (IntAct/BioGRID/HPRD) [PMID 12020345, 32911434]; CORO2A (IntAct) [PMID 34591642]; CREB3 (IntAct/BioGRID) [PMID 23661758]; CREBBP (BioGRID) [PMID 11683914, 18241676, 19273602]; CREBL2 (IntAct/BioGRID) [PMID 32911434]; CREBZF (IntAct/BioGRID) [PMID 32911434]; CUL3 (BioGRID) [PMID 15367669, 15601839]; CYLD (BioGRID) [PMID 34711178]; DBN1 (IntAct) [PMID 34591642]; DCAF1 (BioGRID) [PMID 32171724]; DCAF11 (BioGRID) [PMID 28453520, 32839090]; DDIT3 (IntAct/BioGRID) [PMID 32911434]; DFFA (BioGRID) [PMID 32911434]; DUSP1 (BioGRID) [PMID 31811110]; EEF1G (IntAct) [PMID 21597468]; EIF2AK3 (BioGRID/HPRD) [PMID 14517290]; EIF3G (BioGRID) [PMID 32911434]; EIF3J (IntAct/BioGRID) [PMID 32911434].
NFE2L2 interacts with ELF1 (IntAct/BioGRID) [PMID 32911434]; ELF3 (IntAct/BioGRID) [PMID 32911434]; ELF4 (IntAct/BioGRID) [PMID 32911434]; ELF5 (IntAct/BioGRID) [PMID 32911434]; ELK1 (IntAct/BioGRID) [PMID 32911434]; ENC1 (BioGRID) [PMID 17875699, 18981988, 20511222]; EP300 (BioGRID) [PMID 32057361]; EPB41 (IntAct) [PMID 34591642]; ESRRB (IntAct) [PMID 17920186]; ETS2 (IntAct/BioGRID) [PMID 32911434]; ETV1 (IntAct/BioGRID) [PMID 32911434]; ETV4 (IntAct/BioGRID) [PMID 32911434]; ETV6 (IntAct/BioGRID) [PMID 32911434]; FAM83B (IntAct) [PMID 34591642]; FBXO30 (IntAct) [PMID 34591642]; FBXW11 (IntAct/BioGRID) [PMID 25332235, 25515538, 32911434]; FGF21 (BioGRID) [PMID 35380342]; FLOT1 (IntAct) [PMID 34591642]; FLOT2 (IntAct) [PMID 34591642]; FOSB (IntAct/BioGRID) [PMID 32911434]; FOSL2 (IntAct/BioGRID) [PMID 32911434]; GADD45GIP1 (BioGRID) [PMID 20427290]; GATA1 (IntAct/BioGRID) [PMID 32911434]; GRB2 (IntAct/BioGRID) [PMID 32911434]; GSK3B (BioGRID) [PMID 22751928, 34758851, 35839629].
NFE2L2 interacts with H2BC9 (IntAct/BioGRID) [PMID 30021884]; H3C1 (BioGRID) [PMID 31687081]; H3C10 (BioGRID) [PMID 31687081]; H3C11 (BioGRID) [PMID 31687081]; H3C12 (BioGRID) [PMID 31687081]; H3C2 (BioGRID) [PMID 31687081]; H3C3 (BioGRID) [PMID 31687081]; H3C4 (BioGRID) [PMID 31687081]; H3C6 (BioGRID) [PMID 31687081]; H3C7 (BioGRID) [PMID 31687081]; H3C8 (BioGRID) [PMID 31687081]; H4C1 (BioGRID) [PMID 30804502]; H4C11 (BioGRID) [PMID 30804502]; H4C12 (BioGRID) [PMID 30804502]; H4C13 (BioGRID) [PMID 30804502]; H4C14 (BioGRID) [PMID 30804502]; H4C15 (BioGRID) [PMID 30804502]; H4C16 (BioGRID) [PMID 30804502]; H4C2 (BioGRID) [PMID 30804502]; H4C3 (BioGRID) [PMID 30804502]; H4C4 (BioGRID) [PMID 30804502]; H4C5 (BioGRID) [PMID 30804502]; H4C6 (BioGRID) [PMID 30804502]; H4C8 (BioGRID) [PMID 30804502]; H4C9 (BioGRID) [PMID 30804502].
NFE2L2 interacts with HACE1 (BioGRID) [PMID 34815381]; HDAC1 (BioGRID) [PMID 22308472]; HDAC2 (BioGRID) [PMID 22308472]; HDAC3 (BioGRID) [PMID 22308472]; HMOX1 (IntAct) [PMID 34591642]; HNRNPD (IntAct/BioGRID) [PMID 30021884]; HNRNPR (IntAct/BioGRID) [PMID 32911434]; HSP90AA1 (BioGRID) [PMID 35088844]; IRF1 (IntAct/BioGRID) [PMID 32911434]; IRF2 (IntAct/BioGRID) [PMID 32911434]; JUN (BIND/IntAct/BioGRID/HPRD) [PMID 9872330, 12805554, 20194533, 20232342, 32911434]; JUND (HPRD) [PMID 9872330]; KDM1A (IntAct/BioGRID) [PMID 32296183]; KEAP1 (IntAct/DIP/BioGRID/HPRD) [PMID 11439354, 11909699, 12145307, 14517290, 14585973, 15475350 and 103 more]; KIAA1671 (IntAct) [PMID 34591642]; KPNA2 (IntAct/BioGRID) [PMID 32911434]; KPNA3 (IntAct/BioGRID) [PMID 21988832]; KPNA4 (IntAct/BioGRID) [PMID 32911434]; LCN2 (IntAct) [PMID 34591642]; LEF1 (IntAct/BioGRID) [PMID 32911434]; LGALS8 (IntAct) [PMID 34591642]; LMNA (BioGRID) [PMID 31687081]; MAF (BioGRID) [PMID 26078718]; MAFF (IntAct/BioGRID/HPRD) [PMID 12490281, 23661758, 23737527, 26186194, 28514442, 32911434 and 2 more]; MAFG (BIND/IntAct/BioGRID/HPRD) [PMID 11013233, 12805554, 18692475, 21988832, 22942279, 23661758 and 6 more].
NFE2L2 interacts with MAFK (BIND/IntAct/BioGRID/HPRD) [PMID 10747902, 11013233, 12805554, 21988832, 23737527, 32296183 and 2 more]; MAP1B (IntAct) [PMID 34591642]; MAP2 (IntAct) [PMID 34591642]; MAP2K1 (BioGRID) [PMID 24704364]; MAP2K2 (BioGRID) [PMID 24704364]; MAP2K6 (IntAct/BioGRID) [PMID 32911434]; MAPK7 (BioGRID) [PMID 23043106]; MAPK8 (BioGRID) [PMID 24704364, 31945188]; MAPK9 (BioGRID) [PMID 24704364]; MELTF (IntAct) [PMID 34591642]; MISP (IntAct) [PMID 34591642]; MPRIP (IntAct) [PMID 34591642]; MYC (BioGRID) [PMID 20232342, 22942279]; MYO1D (IntAct) [PMID 34591642]; NCF1 (BioGRID) [PMID 28939422]; NCOR1 (BioGRID) [PMID 15870285]; NCOR2 (BioGRID) [PMID 15870285]; NFAT5 (IntAct/BioGRID) [PMID 32911434]; NFE2 (BIND/IntAct/BioGRID/HPRD) [PMID 12805554, 23661758]; NFE2L3 (IntAct/BioGRID) [PMID 23661758]; NQO1 (BioGRID) [PMID 24140708]; NRDC (IntAct) [PMID 34591642]; OPTN (BioGRID) [PMID 33628368]; PAQR3 (BioGRID) [PMID 27212020]; PAQR4 (BioGRID) [PMID 32206121].
NFE2L2 interacts with PDIA4 (IntAct) [PMID 34591642]; PEBP1 (IntAct) [PMID 34591642]; PGAM5 (BioGRID) [PMID 18387606]; PLEC (IntAct) [PMID 34591642]; PLEKHG3 (IntAct) [PMID 34591642]; PMF1 (IntAct/BioGRID/HPRD) [PMID 10419538, 12020345, 32911434]; PML (IntAct) [PMID 28777872]; PPARG (HPRD) [PMID 10930400]; PPP1R13L (BioGRID) [PMID 29033244]; PRKCA (BioGRID) [PMID 12947090]; PRKCD (HPRD) [PMID 12198130]; PSAT1 (IntAct) [PMID 34591642]; PTPRF (IntAct) [PMID 34591642]; RARA (IntAct/DIP) [PMID 18048326]; RBM45 (BioGRID) [PMID 25939382]; RBMX (IntAct/BioGRID) [PMID 21988832]; REL (IntAct/BioGRID) [PMID 32911434]; RELA (IntAct/BioGRID) [PMID 32911434]; RNF111 (BioGRID) [PMID 29597191]; RNF4 (BioGRID) [PMID 23543742]; RNH1 (IntAct) [PMID 34591642]; RP2 (IntAct) [PMID 34591642]; RPS27A (DIP) [PMID 17015834, 18757741]; SIAH2 (BioGRID) [PMID 23645672]; SLC7A11 (IntAct) [PMID 34591642].
NFE2L2 interacts with SMAD1 (IntAct/BioGRID) [PMID 32911434]; SMARCA4 (BioGRID) [PMID 16923960]; SP140 (IntAct/BioGRID) [PMID 32911434]; SPECC1 (IntAct) [PMID 34591642]; SPIC (IntAct/BioGRID) [PMID 32911434]; SPTAN1 (IntAct) [PMID 34591642]; SPTBN1 (IntAct) [PMID 34591642]; SPTBN2 (IntAct) [PMID 34591642]; SQSTM1 (BioGRID) [PMID 20421418]; STAT3 (IntAct/BioGRID) [PMID 32911434]; SUMO1 (BioGRID) [PMID 23543742]; SUMO2 (BioGRID) [PMID 23543742]; SVIL (IntAct) [PMID 34591642]; SYVN1 (BioGRID) [PMID 33654072]; TADA2A (IntAct/BioGRID) [PMID 32911434]; TAF15 (BioGRID) [PMID 36537855]; TBP (IntAct/BioGRID) [PMID 32911434]; TCF20 (BioGRID) [PMID 24416372]; TEF (IntAct/BioGRID) [PMID 32911434]; TNNT1 (IntAct/BioGRID) [PMID 25416956, 31515488, 32296183]; TP53 (BioGRID) [PMID 35216629]; TRIM22 (BioGRID) [PMID 35636015]; TRIM24 (IntAct/BioGRID) [PMID 20211142]; TRIM28 (BioGRID) [PMID 25995248]; TUBB (BioGRID) [PMID 32416241].
NFE2L2 interacts with UBA52 (DIP) [PMID 17015834, 18757741]; UBB (DIP) [PMID 17015834, 18757741]; UBC (IntAct/DIP/BioGRID) [PMID 17015834, 18757741, 25742418]; UBE2E1 (BioGRID) [PMID 32911434]; UBE2E2 (BioGRID) [PMID 20484052]; UBE2E3 (BioGRID) [PMID 20484052]; UCHL3 (BioGRID) [PMID 36527747]; USP11 (BioGRID) [PMID 33531626]; USP17L2 (BioGRID) [PMID 30778200]; USP29 (BioGRID) [PMID 34562326]; USP9X (BioGRID) [PMID 32442538]; WAC (IntAct/BioGRID) [PMID 25416956, 31515488]; YES1 (IntAct) [PMID 34591642]; YY1 (BioGRID) [PMID 20309604]; ZBTB24 (IntAct/BioGRID) [PMID 32911434]; ZNF396 (IntAct/BioGRID) [PMID 32911434].
NFE2L2 is in a complex with ATF4 (IntAct) [PMID 14681455, 23661758, 28186491, 28566324]; KEAP1 (CORUM) [PMID 18387606]; PGAM5 (CORUM) [PMID 18387606].